Pathway: Trihydroxycoprostanoyl-CoA beta-oxidation
Species: Homo sapiens
Database: EHMN, ConsensusPathDB

Genes (12):
- ACAA1 (acetyl-CoA acyltransferase 1)
- ACOX1 (acyl-CoA oxidase 1)
- ACOX2 (acyl-CoA oxidase 2)
- ACOX3 (acyl-CoA oxidase 3, pristanoyl)
- AMACR (alpha-methylacyl-CoA racemase)
- ECHS1 (enoyl-CoA hydratase, short chain 1)
- EHHADH (enoyl-CoA hydratase and 3-hydroxyacyl CoA dehydrogenase)
- HADH (hydroxyacyl-CoA dehydrogenase)
- HADHA (hydroxyacyl-CoA dehydrogenase trifunctional multienzyme complex subunit alpha)
- HADHB (hydroxyacyl-CoA dehydrogenase trifunctional multienzyme complex subunit beta)
- HSD17B10 (hydroxysteroid 17-beta dehydrogenase 10)
- HSD17B4 (hydroxysteroid 17-beta dehydrogenase 4)
